# SKOV3

Organism: Homo sapiens
Source: Harmonizome dataset Achilles Cell Line Gene Essentiality Profiles
Set type: cell line
Association: gene-cell line associations by sensitivity of cell line to gene knockdown
Measurement: relative cell proliferation

Increased fitness (270):
DDX19B ARHGAP29 PPP4C IL13 NGB NUP107 GUCY1B2 ADGRE5 FDPS PRPF38B HADHB CCL14 BMP6 CD58 RB1 SERPINB5 CX3CL1 PTGER1 PTPA PKHD1 ATP10A RACGAP1 NDUFA8 CETN3 GTF3C4
METRN NR2F6 EPHA5 SLCO4A1 IL20 UQCRC2 TAF13 UCP3 ERCC1 CCNJ DECR1 SET APOM MAP2 CYBRD1 ORM1 AGBL3 GMDS NUP98 MT3 SLC16A1 SOCS6 PIN1 RRAGB HRK
KAT6A OGFOD1 SEC24B LHX8 POR RPP25 PEX1 GLP2R LPAR4 SLC16A5 IL3RA SARS1 SNX15 CPLANE2 TXNDC5 METTL14 MUL1 FLCN ELP1 PCDH11Y SIX4 TAS2R45 MAP2K6 TIAM1 PHLPP1
CYP17A1 ELAC2 H4C13 UBE2R2 ACOX3 BTF3P11 APOO CPNE3 ITGA6 CD209 TXNDC17 PGAP1 CLXN PFN4 SUZ12 EXO1 SYTL2 SETBP1 SIRT1 NAALAD2 HEY2 ARG2 REG3A TMPRSS11B EBNA1BP2
PMM1 PLCH1 H4C5 GYS2 MRPL37 MRGPRF DPF2 ITGA4 COL11A1 HNRNPC LENG8 ZNF45 NFIC AP4S1 PIK3R6 DNM1P46 IL7 CCR10 POLG2 PSMB1 SFSWAP PCBP1 ZNF146 SRSF2 HSPA9
TMED7 GFOD2 GCH1 NDUFAB1 CHRNA3 CBFB NAE1 ZBTB33 NECTIN3 NME4 AGFG1 SCNN1G EPX ITPK1 IFT20 MMP14 ZNF585A SRGAP3 MXD3 CHD9 ZNF273 HRAS NFRKB TRIM60 KCNJ2
HMGB1 COL7A1 XYLB BIRC6 GFUS ADGRD1 LEFTY1 RSPRY1 VHLL OGFOD2 HSP90B1 MLC1 TRNT1 CD99 RNASEH2A TNPO3 UBXN8 KRT1 KIR3DX1 RAP2C LZIC GUSBP4 TMX3 ADORA1 CDK18
SMARCA4 LONP1 LYPLAL1 GZMH ZNF525 SLC30A1 RAB6B LMO4 OR2T4 RAB43 CXCR6 TNFRSF14 ALG12 PHACTR1 CTAGE1 IRF2BP2 ENO1 BRIP1 ADPGK NPC2 LUC7L BHMT2 SLC7A2 TAF4 BCR
IL1B GSC ARL2-SNX15 SAFB DCX PMVK LYPLA1 TUSC3 CLCNKB MICU1 MPG AGPAT5 IDH2 RXRB COPS2 HNRNPA0 H3C1 VN1R5 VCP NR1I2 BRMS1 PRCC IDI1 HOXA13 ATF7IP2
TSKU MAPT SLC25A4 FBXO9 ZNF701 SYT15 LMNA PHF3 PA2G4 CERS5 USP9X TRIM41 UGP2 NONO SEMA3A EPRS1 IGF2BP1 KISS1R PCDHB14 SOD3 MCTP2 AMPD3 SIAH3 RPP38 PPP1R2
IGF2R SFXN2 MTREX SLC39A13 IL36A UGT2A1 ACVR1 MAP3K1 RASA1 ZKSCAN4 SLIT2 TBC1D8B ENTPD3 DSG1 NCAN WFIKKN2 SGCB FUBP1 SIN3B TAF1A

Decreased fitness (232):
ZNF138, BMP7, ADCK1, EPHA7, SAE1, ZNF257, STON1, CHST12, SLC29A3, RAD23A, DDR2, CYP8B1, TAS1R1, CBX4, DDB2, SP7, LOXL4, LILRB1, NLN, ELMO2, GPAT4, SUOX, IL17RE, RPSA, SFN,
ZBTB16, WARS1, SDR9C7, ACTR3, CCT6A, RAC1, ITGAL, CHD8, EIF5B, MOCS3, RPSA2, CBL, MED16, ZNF92, PAK5, RPS6KC1, TUBA1A, BMAL1, CYP2D6, KNG1, RPSAP9, CRY1, SLC22A12, ZNF729, ZNF613,
TRPC7, ATM, WNK3, ZNF460, TAL1, IARS1, CBLB, DNAJC6, BGLAP, ZNF8, ZNF681, PMF1-BGLAP, ZNF22, CDKN1A, CDC34, DYNLT3, ACR, INSRR, PHACTR3, PHKA1, TAAR6, POLR3B, PHKB, S1PR2, ARF1,
SP8, RPL32, ZFYVE16, RPS8, OR10A2, AAK1, PFDN1, NOS2, ATP6V1H, RNF13, PCDHB10, HHEX, DHRS4L1, SENP3-EIF4A1, PRF1, CNGB1, PSMC6, NLRP12, NR1H4, TGFBR1, LOC100508408, TPM3, IL10, PPP1R16A, ZNF581,
TRIM33, XIAP, FYN, RPS19, PRKAA1, TUBB4A, PER2, PLD2, ARRB1, MDFI, PAICS, BMP5, NFYB, PRSS2, PSMC2, PPP1R3A, NEK5, KCMF1, TLR6, KRT75, AIPL1, POU3F4, C4BPB, CRKL, H2AC15,
MRC2, TESK2, KCNN1, DNAJC12, POU1F1, ZNF555, CD151, ARHGAP39, SF3B2, C5AR1, NFKBIA, AIFM3, PRPF19, GTPBP1, NRGN, PCDHA2, NTRK3, ZNF417, MST1R, CHN1, FOXA3, SLC27A5, A2ML1, CHD6, CADM3,
SLC39A4, BUB1, ZNF493, PDAP1, PPFIA1, QARS, RBM39, SYT7, ISX, H2AC20, NKX2-2, ZNF579, HLA-E, MAP3K2, CCDC12, TICAM2, TMF1, PAX8, RPS13, CST11, ZNF738, DNMT1, RNF25, ABCD3, MTMR14,
H2AJ, RNF181, GPX6, CNKSR2, NCAPD2, FAT2, RAPGEFL1, KRT7, SULT1A1, ROGDI, GAD2, SLCO1B7, RIN2, IRF9, CRK, DHRS4, ARHGEF19, ANAPC16, DDX18, H2AX, HOXA6, ZNF688, PIK3R2, MTOR, ABCA6,
CBLL1, UBAC2, IL2RA, PDXK, LAMP2, DRD3, ALDOC, BAZ1B, HOXD13, HNRNPU, PTDSS1, NR3C2, PIK3CA, TMEM234, PSMF1, SLC18A2, RPS6, ARHGAP26, MYH9, LYN, AK1, SAG, BRI3, MPL, TPTE,
LPAR2, OR10A5, PLCB4, ABHD14A, TECTA, PCSK9, IL7R
